MP_COMMON_ATRIUM
Mus musculus, MSigDB 2026.2.Mm, Mammalian Phenotype Ontology

absence of the thin membranous structure between the two heart atria, resulting in the appearance of one upper chamber

Exact source: MP:0010406

Members (23):
- Anks6 (ankyrin repeat and sterile alpha motif domain containing 6)
- B9d2 (B9 protein domain 2)
- Cc2d2a (coiled-coil and C2 domain containing 2A)
- Cfap53 (cilia and flagella associated protein 53)
- Cfc1 (cryptic, EGF-CFC family member 1)
- Chtop (chromatin target of PRMT1)
- Cited2 (Cbp/p300-interacting transactivator, with Glu/Asp-rich carboxy-terminal domain, 2)
- Cplane1 (ciliogenesis and planar polarity effector 1)
- Cplane2 (ciliogenesis and planar polarity effector 2)
- Dnah5 (dynein, axonemal, heavy chain 5)
- Dync2h1 (dynein cytoplasmic 2 heavy chain 1)
- Foxh1 (forkhead box H1)
- Ift27 (intraflagellar transport 27)
- Ift74 (intraflagellar transport 74)
- Ift88 (intraflagellar transport 88)
- Ltbp1 (latent transforming growth factor beta binding protein 1)
- Nodal (nodal growth differentiation factor)
- Osr1 (odd-skipped related transcription factor 1)
- Pcsk6 (proprotein convertase subtilisin/kexin type 6)
- Pitx2 (paired-like homeodomain transcription factor 2)
- Plxnd1 (plexin D1)
- Rpgrip1l (Rpgrip1-like)
- Tbx5 (T-box 5)
